Gene list: PMC6905088 F4
Species: Homo sapiens
Database: Enrichr library PFOCR Pathways 2023
Study: PMC6905088
Set type: genes read from a pathway figure of a published paper
Resource: https://pfocr.wikipathways.org/

Genes (17):
- CYP1A2 (cytochrome P450 family 1 subfamily A member 2)
- CYP2A4
- CYP2A5
- CYP2A6 (cytochrome P450 family 2 subfamily A member 6)
- CYP2B10
- CYP2B6 (cytochrome P450 family 2 subfamily B member 6)
- CYP2C19 (cytochrome P450 family 2 subfamily C member 19)
- CYP2C29
- CYP2C38
- CYP2C39
- CYP2C65
- CYP2C66
- CYP2C8 (cytochrome P450 family 2 subfamily C member 8)
- CYP2C9 (cytochrome P450 family 2 subfamily C member 9)
- CYP2D6 (cytochrome P450 family 2 subfamily D member 6 (gene/pseudogene))
- CYP2E1 (cytochrome P450 family 2 subfamily E member 1)
- CYP3A4 (cytochrome P450 family 3 subfamily A member 4)
